GO term: lysosome localization
Species: Mus musculus
Database: Gene Ontology annotations
Description: Any process in which a lysosome is transported to, and/or maintained in, a specific location.
Identifier: GO:0032418
Synonyms: lysosome localisation
Parent terms: is a vacuolar localization
Child terms with annotated genes: mast cell degranulation (26)
Aspect: biological process
Evidence codes: IBA biological aspect of ancestor; IEA electronic annotation; IMP mutant phenotype; ISO sequence orthology; ISS sequence or structural similarity; NAS non-traceable author statement

Genes annotated directly (21):
- Bloc1s1 (biogenesis of lysosomal organelles complex-1, subunit 1): involved in, NAS PMID:25898167; ISS; IEA; ISO
- Bloc1s2 (biogenesis of lysosomal organelles complex-1, subunit 2): involved in, NAS PMID:25898167; ISS; IBA; IEA; 1 more
- Borcs5 (BLOC-1 related complex subunit 5): involved in, NAS PMID:25898167; IEA; ISS; IBA; 1 more
- Borcs6 (BLOC-1 related complex subunit 6): involved in, NAS PMID:25898167; ISS; IBA; IEA; 1 more
- Borcs7 (BLOC-1 related complex subunit 7): acts upstream of or within, IMP PMID:30067980 | involved in, NAS PMID:25898167
- Borcs8 (BLOC-1 related complex subunit 8): involved in, NAS PMID:25898167
- Def8 (differentially expressed in FDCP 8): involved in, IMP PMID:27777970
- Fam98a (family with sequence similarity 98, member A): involved in, IMP PMID:27777970
- Hps6 (HPS6, biogenesis of lysosomal organelles complex 2 subunit 3): involved in, IMP PMID:25189619; IBA; IEA; ISO
- Kif1b (kinesin family member 1B): involved in, ISO
- Klc2 (kinesin light chain 2): involved in, ISS; ISO
- Kxd1 (KxDL motif containing 1): involved in, NAS PMID:25898167; ISS; IBA; ISO
- Lamtor1 (late endosomal/lysosomal adaptor, MAPK and MTOR activator 1): involved in, IMP PMID:19177150
- Ndel1 (nudE neurodevelopment protein 1 like 1): involved in, IMP PMID:27777970
- Pip4p1 (phosphatidylinositol-4,5-bisphosphate 4-phosphatase 1): involved in, ISS; ISO
- Plekhm1 (pleckstrin homology and RUN domain containing M1): involved in, IMP PMID:27777970; ISS; IEA; ISO
- Plekhm2 (pleckstrin homology and RUN domain containing M2): involved in, ISS; IBA; ISO
- Rab34 (RAB34, member RAS oncogene family): involved in, ISO
- Rnf167 (ring finger protein 167): acts upstream of, ISS; ISO | acts upstream of or within, ISO | involved in, IBA; IEA; ISO
- Snapin (SNAP-associated protein): involved in, NAS PMID:25898167; ISS; IEA; ISO
- Tmem106b (transmembrane protein 106B): involved in, ISS; IBA; IEA; ISO

Genes annotated directly: involved in, IEA; ISO (7):
Sytl4 Vps33a Rab3a Tfeb Vps33b Hdac6 Myh9

Genes annotated directly: involved in, ISS; IEA; ISO (5):
Map6 Flcn Arl8b Spag9 Kif5b

Complexes and other annotated entities (1):
- BORC complex: involved in, NAS PMID:25898167

Further genes annotated to more specific terms (26):
- Kit (Kit proto-oncogene receptor tyrosine kinase)
- Pla2g3 (phospholipase A2, group III)
- Snap23 (synaptosomal-associated protein 23)
- Milr1 (mast cell immunoglobulin like receptor 1)
- Ywhaz (tyrosine 3-monooxygenase/tryptophan 5-monooxygenase activation protein, zeta polypeptide)
- Nr4a3 (nuclear receptor subfamily 4, group A, member 3)
- Btk (Bruton agammaglobulinemia tyrosine kinase)
- Lyn (Lyn proto-oncogene, Src family tyrosine kinase)
- Cbl (Cbl proto-oncogene)
- Gnai1 (G protein subunit alpha i1)
- Clnk (cytokine-dependent hematopoietic cell linker)
- Gpr15lg (G protein coupled receptor 15 ligand)
- Slc18a2 (solute carrier family 18 (vesicular monoamine), member 2)
- Mrgprx2 (MAS-related GPR, member X2)
- Gnaq (guanine nucleotide binding protein, alpha q polypeptide)
- Grp (gastrin releasing peptide)
- Scn11a (sodium channel, voltage-gated, type XI, alpha)
- Rasgrp1 (RAS guanyl releasing protein 1)
- Rab44 (RAB44, member RAS oncogene family)
- Mrgprb1 (MAS-related GPR, member B1)
- Ighe (Immunoglobulin heavy constant epsilon)
- Chga (chromogranin A)
- Cd300a (CD300A molecule)
- Fcer1a (Fc receptor, IgE, high affinity I, alpha polypeptide)
- Mrgprb2 (MAS-related GPR, member B2)
- Adora3 (adenosine A3 receptor)
